# Partial chromosome Y deletion

Organism: Homo sapiens
Source: DisGeNET, curated associations
Class: Cell or Molecular Dysfunction

Associated genes (8):
- DAZ1 (deleted in azoospermia 1): score 0.30; ORPHANET; 2 papers
- RBMY1A1 (RNA binding motif protein Y-linked family 1 member A1): score 0.30; ORPHANET; 2 papers
- TSPY1 (testis specific protein Y-linked 1): score 0.30; ORPHANET; 1 papers
- USP9Y (ubiquitin specific peptidase 9 Y-linked): score 0.30; ORPHANET; 3 papers
- DDX3Y (DEAD-box helicase 3 Y-linked): score 0.30; ORPHANET; 3 papers
- DAZ3 (deleted in azoospermia 3): score 0.30; ORPHANET; 2 papers
- DAZ2 (deleted in azoospermia 2): score 0.30; ORPHANET; 2 papers
- DAZ4 (deleted in azoospermia 4): score 0.30; ORPHANET; 2 papers

UMLS: C1507149
